Organism: Homo sapiens
Source: Harmonizome dataset GO Biological Process Annotations 2023
Set type: biological process
Association: gene-biological process associations from curated gene annotations
Measurement: association by literature curation

Genes (163):
MAP3K10 DDR2 EPHB3 EPHB4 MOS FAM20C FGFR3 RB1CC1 MAP4K1 MYO3A PRKX ULK3 TAF1 CAD BMX MKNK2 FLT3 PIM2 KIT FGFR4 MARK3 DAPK2 ACVR1B PINK1 ERN1
INSRR KDR NTRK2 LTK PIM3 STK10 LMTK2 CHEK2 TSSK2 MELK MARK2 MAP3K11 AAK1 EPHA8 NEK2 HTATIP2 MAPKAPK3 VRK1 INSR ERBB4 FER TXK TNIK MAP2K2 MAP3K21
MAPKAPK5 RIPK1 EPHA4 ATP13A2 AURKA SMG1 STK39 ATG13 DYRK1A STK26 PRKD2 PRKD1 DAPK3 FYN FLT1 IGF1R EPHB1 HCK FGFR2 LCK PTK2 SIK2 CDKL5 IRAK1 MAP3K13
RIOK2 ATR NTRK1 ULK1 OXSR1 MUSK ATM TEK EGFR PDPK1 MINK1 CAMK2D VRK2 PDGFRA MAPKAPK2 PAK2 MAP3K9 PDGFRB PAK1 EIF2AK3 MKNK1 DAPK1 DDR1 EIF2AK4 LYN
TNK1 MTOR GRK7 ATG101 MAPK15 JAK2 MAP3K20 PTK6 FGR SRMS EEF2K MYLK2 UHMK1 CAMK2A STK16 TAOK3 TAOK1 GSK3B MEX3B EIF2AK2 PIM1 FES CDK12 SIK1 AKT1
TYRO3 STK33 AURKB LRRK2 GRK1 ERBB2 RIPK3 CAMK4 STK24 PASK MAP3K12 NEK6 ALK CAMKK2 EPHA1 STK11 MAPK3 CLK2 STK17B LMTK1 ULK2 WNK3 MAP3K3 MAK PTK2B
FGFR1 PEAK1 GRK5 WNK2 PIKFYVE ABL1 CSF1R CAMK2B STK4 FLT4 TAOK2 SRC STK25

Gene list: protein autophosphorylation
The phosphorylation by a protein of one or more of its own amino acid residues (cis-autophosphorylation), or residues on an identical protein (trans-autophosphorylation). (Gene Ontology, GO_0046777)
Link: http://amigo.geneontology.org/amigo/term/GO_0046777
